# Prosthetic Valve Thrombosis

Organism: Homo sapiens
Source: Harmonizome dataset DisGeNET Gene-Disease Associations
Set type: disease
Association: gene-disease associations curated from genetic association studies
Measurement: genetic association by data aggregation from genome-wide association and other genetic association studies

Genes (7):
- PLG (plasminogen)
- PLAT (plasminogen activator, tissue type)
- CYP2C9 (cytochrome P450 family 2 subfamily C member 9)
- CYP4F2 (cytochrome P450 family 4 subfamily F member 2)
- HPSE (heparanase)
- VKORC1 (vitamin K epoxide reductase complex subunit 1)
- F2 (coagulation factor II, thrombin)

Link: https://www.disgenet.org/browser/0/1/0/C1709735
